Organism: Homo sapiens
Source: miEAA, miRWalk GO mature

microRNAs (10):
hsa-miR-124-3p hsa-miR-16-5p hsa-miR-192-5p hsa-miR-215-5p hsa-miR-320a-3p hsa-miR-335-5p hsa-miR-766-3p hsa-miR-92a-3p hsa-miR-93-5p hsa-miR-98-5p

microRNA set: GO0019104 dna n glycosylase activity
